Proline metabolism
Homo sapiens, Human Protein Atlas

Genes (3):
- PRODH2 (proline dehydrogenase 2)
- ALDH4A1 (aldehyde dehydrogenase 4 family member A1)
- PRODH (proline dehydrogenase 1)
